Organism: Homo sapiens
Source: ChEA3 tissue library, endocrine glands
Content: genes co-expressed with the factor in samples of this tissue

Co-expressed genes (300):
CIRBP, ZNF692, STK25, RTEL1-TNFRSF6B, CLASRP, PNPLA7, ACBD4, PABPN1, HYI, ENGASE, TSC2, TAFAZZIN, TSPOAP1, ZNF513, SNRNP70, TDRD10, SRSF5, TAF1C, WDR6, PPP1R12C, CALCOCO1, ZMIZ2, CXXC1, ZNF767P, INO80E,
MIB2, LRCH4, AKAP8L, EML3, RECQL5, TLE5, MBD6, PAN2, ATN1, UBA7, USP20, RHOT2, RUSF1, RBM17, PRPF40B, ARHGAP33, HDAC10, LGI4, CDK5RAP3, IFT140, FUS, MAPK8IP3, DUS1L, GSTM2, PILRB,
SH2B1, DENND6B, NPIPA1, ECHDC2, HNRNPDL, KLHDC9, XAB2, RASGEF1C, SGSM2, RHPN1, FBF1, CCDC61, SRSF11, MATCAP1, PTPRA, DTX3, SLC6A13, PBX2, AHSA2P, RAPGEFL1, ZNF467, MYO15B, FBXL5, BAHCC1, TBX22,
TPCN1, PLCH2, RIBC1, RBM11, ROBO4, CPSF7, ALDH1A1, INPPL1, SRRT, NOXA1, TAB1, STK36, KAT2A, CPQ, CASC3, SLC22A17, GSDMD, ARHGEF16, ABTB1, MCF2L, ZDHHC1, RGL3, TUBGCP6, MXD4, PCGF2,
D2HGDH, ZFP2, PARP6, KSR1, MBIP, DCST2, RPS16, TRA2A, PRSS50, TSPYL2, PPP6R2, MBD2, PLA2G6, ACAD11, VPS9D1, RNF31, KAT8, TMEM234, C11orf52, HHEX, POGZ, ATP13A1, SLC49A3, NSMCE4A, HSPA12B,
ARVCF, PRR12, PHF21A, CROCC, RCBTB2, LENG8, PPM1M, PHYKPL, SPATA20, CD81, ACADVL, TMEM59, AC255361.1, CCDC154, ARGLU1, CCDC9, SAFB, PPP1R35, SELENOV, CACNA1I, CFAP36, PPIL2, ZMAT1, LUC7L, TOM1L2,
CNOT3, GGT7, CNOT12, TMEM259, TUT1, ACOX2, INO80B, PRUNE1, PHLDB1, RNF167, UBTF, SLC16A8, RP5-966M1.6, CDC16, CERS4, GDF10, PATZ1, IFT172, SRRM2, ZSCAN18, SH3GLB2, RING1, MORN1, MAN2C1, CES1,
CPSF1, CCDC191, ING4, NRIP2, NFATC4, E4F1, HIP1R, MTMR9LP, DLG3, KCNH8, CFAP46, HSF4, FHIP2B, PDK2, FAAH, SLC25A27, NHERF2, SLC38A10, RASL10A, PTOV1, PHF1, ADAMTS10, RXRB, HAAO, TRPM5,
HEXD, ILKAP, VPS16, STRADA, CNDP2, ECSCR, USP11, LMNTD2, TIA1, FGR, CNTN3, AAMP, SLC6A12, TMEM255B, MAP3K11, ABCC8, RGS14, TNS2, USP40, TAF6L, NRBP2, DPH7, RNF112, PDE1A, AUP1,
TAOK2, DRC4, MAPK15, SHANK3, FKBP8, AP1G2, LUC7L3, ABCA7, TFCP2, GPT, INTS10, RBM6, MNMIP1, IL17RC, KEAP1, AKAP17A, CHD4, LTBP3, TYK2, ADCY4, ESRP2, AURKC, TCIRG1, GLI1, ABLIM2,
TMEM87A, HDAC6, NFRKB, CTD-2027I19.2, PARP10, PLXNB1, STX16, NINL, CRHR2, GPS1, THSD7B, BBOX1, RERE, ACAP3, ART5, RAP1GAP, IRX6, FGF17, KRI1, PABPC1L, ARHGEF19, CRYZ, MAT2B, PRPF6, CMTR1,
JAKMIP1, SF3B2, RSAD1, VIP, LRRC75B, DYRK1B, TMEM198B, CEP131, GIGYF1, CIMAP1B, PPFIBP2, SPINK5, CCNL2, EWSR1, CCAR2, SPEF1, RSPH1, NISCH, SPI1, TLE6, ALDH3A1, PRR14, STAT6, DYNC2I2, PLVAP

Transcription factor: ZNF76 (zinc finger protein 76)
